Aldehyde or oxo oxidoreductases, with oxygen as acceptor (OXRAOO)
Drosophila melanogaster, FlyBase gene groups

Identifier: FBgg0000986
Parent terms: subgroup of Aldehyde or oxo group oxidoreductases (OXRAO)

Members (4):
AOX2 AOX1 AOX3 AOX4
